GOBP_BLOOD_COAGULATION_COMMON_PATHWAY
Homo sapiens, MSigDB 2026.2.Hs, GO biological process

blood coagulation, common pathway

Exact source: GO:0072377

Members (5):
F10, F2, F5, FGA, THBD
